# tRNA C3-cytosine methylation

Organism: Xenopus tropicalis
Source: Gene Ontology annotations
Aspect: biological process
Evidence codes: IBA biological aspect of ancestor

The process whereby a cytosine in a tRNA is methylated at position 3 of the cytosine.

Genes annotated directly (1):
- dalrd3 (DALR anticodon binding domain containing 3): involved in, IBA

Identifier: GO:0106217
Parent terms: is a tRNA methylation
